Set: QGP1 PANCREAS
Species: Homo sapiens
Database: Enrichr library Cancer Cell Line Encyclopedia
Set type: genes highly expressed in a cancer cell line relative to other lines
Resource: https://portals.broadinstitute.org/ccle/home

Genes (267):
SLC6A17, TSHZ2, GABRB3, PARM1, PCDHB8, PCDH20, CBFA2T2, UNC13A, ARHGEF38, CGA, F5, SCG3, KDM4A, GUCY1B1, FAM204A, ATP2C2, TAAR1, RGS7, YEATS4, NWD2, LOC284561, GRP, KLK3, CDH18, RPH3AL,
ST18, VWA5A, VGF, RAB3IP, KCTD16, IMMP1L, FABP6, SFTA3, DPP10, PCDHB4, HS3ST2, LOC100506013, FUT1, LINC00261, ERBB4, RAI2, CHGA, BARX1, ELP4, SEMA3E, ELAVL4, ATCAY, VPS54, GNS, EFR3B,
SAXO6, CEP112, PRKN, RAPGEF4, LOC100507345, B4GALNT2, CCDC24, LOC100128098, MSRA, PCYT1B, CX3CR1, AMER3, NTS, TMEM35A, DCX, STK32A, RANBP2, FSTL5, KCNF1, UNC80, GLS2, LOC100505920, INSM1, KCNU1, RAB21,
LRRC7, SLCO1A2, TRIM68, MTCL3, NSG2, PLCB1, ABCC8, B3GALT2, ASXL3, DLG2, FBXL17, SCG2, CRYM, KLHL32, PDE11A, SIRT2, KIDINS220, SYT4, C2CD4A, CCT2, CCDC148, SRP19, FGF14, RORB, KIAA0087,
MED9, LOC100505592, FBLL1, CEP126, KLK4, CACNA2D1, ZFP69B, HOXB5, MINDY1, SAMD5, LOC100652954, NR4A2, CALCA, NUP107, RET, KCNH7, PCSK2, ENTPD3, C17orf100, SLC35D3, PCDHB9, ARB2A, LEMD3, NCKAP5, RAB3C,
PCDH9, DYRK2, SAXO5, CLVS1, MPP3, NGF, CSRNP3, RUNDC3A, CRISP3, KCNB2, ZNF233, ST8SIA3, HOXB9, PWWP3B, ASIC2, IL2, RGS16, FLJ35024, SCIN, SST, ADAM28, KLK15, HS3ST3B1, SCN2A, GP2,
RASD1, APOD, OR51E2, RGS6, OVGP1, SPX, FRS2, KCNE4, PLPPR1, SKAP1, NOL4, RIMKLA, MAGI1, NOX4, PLA2G3, KLRC3, SOBP, SCN3A, SEC11C, TMEM198, LOC100506126, STX19, ENPP3, LOC146336, CACNA1D,
EPHA6, TFF3, PCDHB7, ELAPOR1, LOC100505639, SLC44A5, SLC38A11, POU6F2, DNAJB9, NKAIN2, PROX1, WIF1, LOC389023, FGF12, TMEM61, GPRIN3, C2orf15, NDST4, GLRA3, C1orf210, CRYBA2, GNA14, LLPH, NKX2-1, CFAP95,
CEACAM5, SRRM4, FAM81B, MICAL2, ASCL1, KCNH8, CHN2, GABRG2, HELB, TFAP2D, TBC1D15, BAALC, GRIP1, SYT13, ONECUT2, STMN2, CALCB, FBXW7, TNFSF15, CDK5R2, SP4, GABRR1, SNAP25, FRMPD4, PDK4,
CBLN1, SOX5, NRXN1, GRM8, GADD45G, TLX1, GUCY1A1, GCNT3, HOXD3, SORCS1, ARX, PTCHD4, SGCZ, KCNQ3, THSD7A, FAABTP, TMEM53, CADM2, GAP43, ITLN1, ULBP1, MYT1, BTF3L4, RNF148, CNOT2,
ACTL10, CHGB, NALF1, RPRM, ZSWIM5, CAND1, TPH1, LOC404266, PCSK1, VPS37A, TSPYL2, SPAG17, KCND2, LOC100507466, ZNF396, LSAMP, PRL
